Organism: Mus musculus
Source: MSigDB 2026.2.Mm, Mammalian Phenotype Ontology

Members (10):
Gab1 Adgrg6 Hgf Mecr Cited1 Fgfrl1 Cul4b Tlk2 Nsdhl Hsd17b2

Gene set: MP_DISORGANIZED_PLACENTAL_LABYRINTH
derangement of the placental layers where embryonic blood vessels are surrounded by trophoblast cells and maternal blood
Exact source: MP:0011527
